Organism: Homo sapiens
Source: Enrichr library Rare Diseases GeneRIF ARCHS4 Predictions
Set type: genes associated with a disease
Resource: https://www.ncbi.nlm.nih.gov/gene/about-generif

Genes (200):
ABCC8, ACTL6B, AP3B2, APBA1, APBB1, APLP1, ARNT2, ATAT1, ATCAY, ATL1, ATP1A3, ATP2B2, ATP2B3, ATP6V0A1, ATP6V0E2, ATP6V1G2, B4GAT1, BEX1, BEX4, BLCAP, BMERB1, BSCL2, BSN, C14orf132, C1orf216,
CADM3, CALM1, CAMK2A, CDK5R1, CDK5R2, CELF3, CEND1, CHN1, CLIP3, CNTN1, CPE, CPLX2, CRMP1, CTNNA2, DIRAS2, DLG4, DLGAP1, DNAJC6, DNM1, DYNC1I1, ENO2, FAIM2, FBXL16, FEZ1, FXYD6,
FXYD7, GABBR1, GABRA1, GABRD, GABRG2, GDAP1, GDI1, GNAO1, GPRASP1, GRIA2, GRIN1, HPCAL4, IDS, INA, KCNA2, KCNC1, KCNC2, KCNJ9, KCNQ2, KIAA0513, KIF1A, KIF3A, KIF3C, KIF5A, KLC1,
LGI3, LY6H, MAP1A, MAP2, MAPK10, MAPK8IP2, MAPRE3, MAPT, MAST1, MLLT11, MOAP1, NAP1L3, NAP1L5, NAPB, NCDN, NDFIP1, NDRG4, NGRN, NMNAT2, NPTXR, NRCAM, NRXN3, NSG1, NSG2, OLFM1,
PACSIN1, PAK3, PCLO, PCSK1N, PDE1A, PHYHIP, PLPPR2, PLPPR4, PNMA1, PNMA2, PNMA8A, PNMA8B, PPP2R2C, PREPL, PRKAR1B, PRKCG, PRRT2, PSD, PTPN5, PTPRN, PTPRN2, RAB3A, RAB3C, RAB6B, RASGRF1,
RBFOX3, REEP1, REEP2, RHBDD2, RIMS3, RPH3A, RTN1, RTN3, RUNDC3A, RUSC2, SCAMP5, SCD5, SCG2, SCG3, SCN2A, SCN2B, SEPTIN3, SERINC1, SEZ6L2, SH3GL2, SHTN1, SLC12A5, SLC17A7, SLC22A17, SLC32A1,
SLC4A10, SLC6A1, SLC6A17, SLC8A2, SNAP25, SNAP91, SNCB, SNPH, SPRYD3, SPTBN4, SRCIN1, ST8SIA3, ST8SIA5, STX1A, STX1B, STXBP1, SULT4A1, SUSD4, SV2A, SV2B, SVOP, SYN1, SYN2, SYNGR1, SYP,
SYT1, SYT11, SYT7, TAGLN3, TERF2IP, TMEM130, TMEM151B, TMEM179, TMEM59L, TMOD2, TOLLIP, TPPP, TSPAN7, TUBB2A, TUBB4A, TUBG2, UNC13A, USP11, VAMP2, VSNL1, VSTM2A, WASF1, WSCD2, YWHAH, ZNF365

Gene set: Hereditary hyperekplexia
